microRNA set: HIST1H2BI
Species: Homo sapiens
Database: miEAA, miRTarBase mature

microRNAs (2):
hsa-miR-98-5p, hsa-miR-26b-5p
